# p1B part of the periaqueductal gray

Organism: Mus musculus
Source: Enrichr library Allen Brain Atlas
Set type: genes expressed above or below the brain average in a brain structure
Resource: http://www.brain-map.org/

Up-regulated or higher (301):
Psmb1 Spin4 Tmx3 Phex Rassf8 Slc6a11 Gast Npas1 Bbs4 Ntn3 Tacr3 Phactr2 Pdcl3 C17ORF98 Ptchd1 Ccr8 Tubgcp3 Ss18 Ascl1 Tubb3 Col4a2 KIAA1024L Polk Decr2 Ankrd34b
Zfp385a Cpsf1 Spred2 Rfx7 Stard4 Atp13a1 Bpnt2 Stard10 Ntng1 Slc39a6 Dnase1 Orai1 Mark4 Hacd4 Lrrc8b Etfb Castor2 Xbp1 Trmt2b Tmem192 Lancl3 Ints3 C1ql2 Ppp1r16a Rxfp3
Pawr Vapb Nat8l H2ac15 Poc1b Timp1 Otoa Foxa1 Nxph4 Chchd7 Elovl6 Atf5 Ikzf4 Pmvk Tmem40 Panx2 Ece2 Vps4b Ankrd24 Tigd2 Sfn Acadvl Amtn Abat Use1
Xrcc3 Magee1 En1 Ap3m1 Padi4 Elovl5 Pgrmc2 Dcstamp Ca13 Rps17 Rln3 Erp44 Acly Adamts16 Fam161a Wwp2 Podxl2 Ctxn2 Lrrc24 Odam Lrch2 Foxa2 Rwdd3 Ccdc61 Hspe1
Postn Sh2d7 Zmat3 Limk2 Tmem61 Snrpd2 TAS2R41 Pkhd1l1 Pdcd6 Krt32 Drd2 Colec10 Snx6 Adamts10 Eif3i Bap1 Osbpl9 Nap1l3 Arhgef15 Nefh Dgkq Cdh22 Glb1 Mon1b Tent5a
Ift88 Mgst2 Zfp2 Taar5 Bcat1 Gspt2 Hk3 Chpf2 Ghsr Hyou1 Ctbs Cert1 Sack1h Psme1 Pptc7 Slc39a13 Kdm4c Ring1 Plb1 NAT6 Arrdc3 Timp4 Lss Inpp5j Col16a1
Apeh Tmem89 Mrpl19 Nrip2 Sars1 Slc18a2 Tm2d3 Mrgprd Erp29 Ogfod2 Or51d1 Peg3 Anks1 Arhgap19 Cd83 Gldn Got1 Slc38a2 Gmps Krtcap2 Fau Bnip2 Sell Chdh Vwa5b2
Ang Gatad1 Kcnj2 Mrpl4 Cgref1 Vat1 Esrrb Hdac6 Carmil3 Tmx2 Tspan12 TUBA3E Zbtb7b Ppp1r3d Pcdh11x Slc6a3 Lonp2 Iqcj Patl2 Pdcd2 Rb1cc1 Exosc10 Arhgdig Popdc1 Gyg1
Asl Snx33 Spint2 Epas1 Ubap2 KIAA1377 Sdf2 TAZ Dennd10 Pilrb1 Rgma Tph1 Mall Ascc1 Hspbp1 Ucn Acmsd Cox5a Twist2 Thada Ankrd55 Ints8 Agrn Cables2 Hspa9
Wdfy4 Sema5b Dync2h1 Map4k2 Pcbp4 Mtor Ccdc78 Vps18 Pgam1 Pnoc Cdh20 Gys2 Spsb2 Tbc1d16 Crebzf Cartpt Tnfrsf13c Farsb Nenf Fam8a1 Zbtb2 Ret Tm4sf20 Pole Vamp2
Ppl Nova1 Rps24 Sema6c Pnliprp1 Sav1 Ddc Cmas Slitrk6 Stard9 Th Ltbp3 C2ORF68 Ugt1a1 Rchy1 Lamp3 Tspan11 Fggy Slc13a2 Rit2 Col11a1 C18ORF54 Nrg3 Ttc39b Gprc5c
Glb1l Crebl2 Gfra1 C2ORF44 Maob Neurl3 Chrnb3 Fcgr2b Zfp521 Urm1 Rcn2 Ebf3 Serpinf1 Hexd Rgs10 Egf Atp8a2 Setx Dmbx1 Tifa Ccne1 Hsdl1 Rpap1 CYP2C9 Tgfbr1
Ppt2

Down-regulated or lower (300):
Ptgr1, Itga1, Slc25a45, Cry1, Oc90, Sp6, Or2t1, Arid3a, Gpr22, Evpl, Pax1, Nt5c1b, C12ORF56, Smad3, Nrn1l, Tesk2, Als2cl, Tmem88, Adgrd1, Tmem37, Tbc1d25, Pcca, Cftr, Cdkl3, Izumo3,
Slc6a2, Sftpd, LOC100129520, Tufm, Fam162b, Mthfs, Nxn, Has1, Tspo2, Clip1, Nek6, Nasp, Tlr3, ZNF362, Smpx, Hoga1, Il17rd, Pwwp2b, Vsx1, Xkr7, Lrrc61, C3ORF30, Pcdhb15, Tex12, Rpl37,
Hspb1, C2ORF81, C11ORF85, Mybl2, Or13j1, Taar2, Fbxo48, Irak4, Ankle1, Tigd5, Asb12, Tmem107, Cd209b, Tgm5, Ciita, Dpep1, Marchf10, Shld2, Ano9, Itih1, Cyp1b1, Cpn1, Coro1a, Fcmr, MAGEA11,
Fbxo17, Lcmt2, Neurod2, Cldn8, Ino80c, Mindy2, Hoxd4, Rs1, MMP23B, C1qa, Myf5, Cfap70, Cldn4, B4galt2, Ror2, Elp4, ZNF420, Slc35e4, Fitm1, Prokr2, Nmur1, C1ORF162, B3galt4, Hacl1, Ms4a5,
Myoc, Hfe, Gata4, Or51a7, Gcat, Snx7, Tbx19, Gpr63, Atxn1, Klhl28, Bcl2l14, Cct6b, Ddx46, Cep57, Pla2g4f, Arpp19, Krt34, Nemp2, Uba7, Slc44a4, Ecm2, Gnpda2, Serpinb11, Esr2, Spata19,
Larp4b, Tmprss7, Nr1d1, Ftsj1, Pard3b, Luc7l, Gpr143, Zfpl1, Fabp6, Def6, Ido2, Dele1, Mtif3, Poli, Itpripl1, Prkd3, Rnase4, Sult1b1, Cfl1, Nans, C16ORF86, Zcchc3, Tlr7, Sgca, Tdrd3,
Ern1, Sec14l3, Tmem144, Gbp4, Sox30, Prss22, Trappc1, Pi15, Brs3, Adra2a, Grk1, Tssk4, Hsf5, Or4d5, Diras2, Atp23, Uts2r, Sh3bgrl, Mogat1, C19ORF18, Thbs2, Tmem150b, Fgf8, Calml4, Vegfc,
Rnf133, Ube2r2, Acer3, S100a5, Ankrd40, C17ORF97, Wdr64, Tlr6, Xaf1, Rbpjl, Acot1, C1ORF52, Mrpl52, Tgm1, Pax2, Rnase1, Ggh, C11ORF53, Serpine1, Nfkbid, Cpa1, C5ORF63, Slc25a38, Tnfrsf1a, Polr2g,
Gapdhs, Selenok, Bcl2l10, Zfp322a, Spty2d1, Tacc3, Usp1, Mtx1, Trpm8, Grxcr2, Rpusd4, Myl2, CXORF57, Mdh1b, Pggt1b, Nup37, Elmo3, Mark2, Tert, Tnfaip8l2, Sgo1, Samd8, Vasn, Cplx4, Wdr41,
Zfyve26, Hhipl1, Lcp2, Tktl1, Ggt6, C8g, Creb3l2, Mcm5, Cox18, Bet1l, Slc66a1, Rnf181, Lxn, Mtmr2, Gnrh1, Rapgef3, Fkbp14, Rbm28, Aebp1, Alg10, Serpina10, Ddn, Dpp4, Prpf4b, Il24,
S100a14, Megf10, ZNF780B, Pla2g2f, Stard8, Ms4a2, Borcs8, Cplx3, Nckap1l, Krt25, Or13a1, Hoxb9, Oas2, Gk, C15ORF48, Hpse, Gpr183, Plag1, Itprip, Bsnd, Pth, Nat2, Slc34a3, CXORF65, Sack1e,
Alox12, Brms1, Acer1, Zhx2, Slc44a1, Bicdl2, Septin6, Gpatch8, Sost, Il2ra, Prrg1, Or10s1, C3, Rfc4, Ccr10, KRTAP13-2, C2cd4a, CYP4A22, Tpx2, Ccr3, Hycc1, Taok3, Or4k1, Thrsp, Pfn4
